sweet taste receptor activity
Gallus gallus, Gene Ontology annotations

Combining with soluble sweet compounds to initiate a change in cell activity. These receptors are responsible for the sense of sweet taste.

Identifier: GO:0033041
Parent terms: is a taste receptor activity
Aspect: molecular function
Evidence codes: IBA biological aspect of ancestor; IEA electronic annotation

Genes annotated directly (1):
- TAS1R3 (taste 1 receptor member 3): contributes to, IBA; IEA
